# Cpp

Organism: Caenorhabditis elegans
Source: Alliance of Genome Resources curated wild-type expression

embryonic cell

Genes expressed here (12):
- inx-3 (Innexin-3): (Nematoda Life Stage, immunohistochemistry) PMID:12679112
- mes-3 (Polycomb protein mes-3): (Nematoda Life Stage, immunohistochemistry) PMID:11729149
- mrg-1 (Mortality factor related protein 1): (Nematoda Life Stage, immunohistochemistry) PMID:17215300
- nhr-2 (Nuclear hormone receptor family member nhr-2): (Nematoda Life Stage, immunohistochemistry) PMID:9133437
- pal-1 (Homeobox protein pal-1): (Nematoda Life Stage, immunohistochemistry) PMID:11133155; (Nematoda Life Stage, immunohistochemistry) PMID:8861906
- plp-1 (Transcriptional activator plp-1): (Nematoda Life Stage, immunohistochemistry) PMID:19084000
- scc-1 (Sister chromatid cohesion protein 1): (Nematoda Life Stage, immunohistochemistry) PMID:12808038
- sdz-33 (F-box associated domain-containing protein sdz-33): (Nematoda Life Stage, in situ reporter) PMID:15581881
- sdz-36 (SKN-1 Dependent Zygotic transcript): (Nematoda Life Stage, in situ reporter) PMID:15581881
- sdz-4 (F-box domain-containing protein): (Nematoda Life Stage, in situ reporter) PMID:15581881
- sun-1 (Sun domain-containing protein 1): (Nematoda Life Stage, immunohistochemistry) PMID:15100407
- unc-40 (Netrin receptor unc-40): (Nematoda Life Stage, in situ reporter) PMID:8861903

Identifier: WBbt:0006416
Parent terms: is a embryonic cell
